Organism: Homo sapiens
Source: Harmonizome dataset HMDB Metabolites of Enzymes
Set type: metabolite
Association: protein-metabolite associations by manual literature curation
Measurement: association by literature curation

Genes (34):
- APOA1 (apolipoprotein A1)
- APOA4 (apolipoprotein A4)
- APOA5 (apolipoprotein A5)
- APOB (apolipoprotein B)
- APOC3 (apolipoprotein C3)
- APOE (apolipoprotein E)
- CD36 (CD36 molecule (CD36 blood group))
- CEL (carboxyl ester lipase)
- CES1 (carboxylesterase 1)
- CETP (cholesteryl ester transfer protein)
- CPT1A (carnitine palmitoyltransferase 1A)
- CPT1B (carnitine palmitoyltransferase 1B)
- CPT2 (carnitine palmitoyltransferase 2)
- DGAT1 (diacylglycerol O-acyltransferase 1)
- DGAT2 (diacylglycerol O-acyltransferase 2)
- LIPA (lipase A, lysosomal acid type)
- LIPC (lipase C, hepatic type)
- LIPE (lipase E, hormone sensitive type)
- LIPF (lipase F, gastric type)
- LIPG (lipase G, endothelial type)
- LPL (lipoprotein lipase)
- MGLL (monoglyceride lipase)
- MOGAT1 (monoacylglycerol O-acyltransferase 1)
- MOGAT2 (monoacylglycerol O-acyltransferase 2)
- MOGAT3 (monoacylglycerol O-acyltransferase 3)
- MTTP (microsomal triglyceride transfer protein)
- P4HB (prolyl 4-hydroxylase subunit beta)
- PLB1 (phospholipase B1)
- PNLIP (pancreatic lipase)
- PNLIPRP1 (pancreatic lipase related protein 1)
- PNLIPRP2 (pancreatic lipase related protein 2 (gene/pseudogene))
- PNPLA3 (patatin like domain 3, 1-acylglycerol-3-phosphate O-acyltransferase)
- PNPLA4 (patatin like domain 4, phospholipase and triacylglycerol lipase)
- SLC27A1 (solute carrier family 27 member 1)

Gene set: TG(20:3(5Z,8Z,11Z)/20:1(11Z)/24:1(15Z))
Link: http://www.hmdb.ca/metabolites/HMDB51069
